# GOBP_REGULATION_OF_BICELLULAR_TIGHT_JUNCTION_ASSEMBLY

Organism: Homo sapiens
Source: MSigDB 2026.2.Hs, GO biological process

regulation of bicellular tight junction assembly

Members (23):
PRKACA, IL17A, RAC1, CLDN1, SNAI2, DSG3, ACVRL1, IKBKB, ROCK2, ROCK1, F11R, GDF2, TJP1, CLDN5, TNF, PRKCH, MIR142, NPHP4, MIR105-1, SNAI1, NPHP1, EPHA2, MYO1C

Exact source: GO:2000810
